Gene list: WM1799
Species: Homo sapiens
Database: Harmonizome dataset CCLE Cell Line Gene CNV Profiles
Description: cell line derived from skin (Cancer Cell Line Encyclopedia)
Set type: cell line
Association: gene-cell line associations by copy number variation of gene across cell lines
Measurement: copy number variation by microarray

High copy number (355):
CDYL, KIRREL3, LOC283194, HDDC3, FURIN, FES, MAN2A2, RCCD1, UNC45A, PRC1-AS1, BLM, PRC1, SV2B, VPS33B, ACSBG1, HYKK, CHRNA5, IREB2, CHRNB4, CHRNA3, PSMA4, ST20-AS1, MTHFS, ST20-MTHFS, ST20,
MINAR1, AGBL1-AS1, CRABP1, LINC00927, MIR9-3HG, LINC00928, RHCG, MIR9-3, SLCO3A1, PEX11A, MESP1, WDR93, MESP2, TICRR, PLIN1, ANPEP, ARPIN, MIR5094, ARPIN-AP3S2, AP3S2, PAX3, DNAJA4, SKIC8, LINC00052, CRTC3,
MORF4L1, CTSH, RASGRF1, MIR184, TMED3, ANKRD34C, MRPS11, MRPL46, MIR3529, DET1, AEN, MIR1179, MIR7-2, NGRN, ISG20, IDH2, RLBP1, ABHD2, POLG, FANCI, SEMA4B, GDPGP1, CIB1, TTLL13, MFGE8,
HAPLN3, ACAN, NTRK3-AS1, AP3B2, CPEB1, LOC338963, LOC283692, SCARNA15, LOC283693, WHAMM, FSD2, MIR4515, TM6SF1, ADAMTS7, HPS1, MIR4685, PYROXD2, STARD5, TMC3, IL16, TLNRD1, MESD, MIR4514, RAMAC, CFAP161,
BCL2A1, CCDC140, BNC1, ZNF710, LETR1, LINC00924, DNM1P41, FAH, ZFAND6, GABARAPL3, AGBL1, RGMA, LOC729911, KIF7, C15orf40, BTBD1, C15orf32, FAM174B, LINC00930, ST8SIA2, SAXO2, MEX3B, NTRK3, GOLGA6L4, LOC440300,
GOLGA2P7, MIR549A, LOC646938, SH3GL3, GOLGA6L5P, MIR548AP, KLHL25, MIR1276, ABHD17C, ARNT2, HDGFL3, UBE2Q2P16, OR10W1, OR1S2, OR1S1, OR9Q2, OR10Q1, OR5B17, EFL1P1, NMB, LINC00933, WDR73, ZSCAN2, SCAND2P, GLYATL1,
SEC11A, ZNF592, ZNF774, ALPK3, PDE8A, SLC28A1, EFL1, GLYATL2, GLYAT, CNTF, ZFP91, ZFP91-CNTF, OR5B3, OR5B2, OR5B12, OR5B21, LPXN, CBLIF, OR4D11, OR4D9, OR4D10, OR5A1, OR5A2, OR5AN1, OR4D6,
DTX4, MPEG1, FAM111B, FAM111A, OOSP2, MS4A2, MS4A3, TCN1, CEMIP, MRPL16, OR10V2P, OR9I1, OR10V1, STX3, OR9Q1, UBE2Q2P1, IQGAP1, MIR3175, MIR4763, MIRLET7B, MIRLET7A3, DPF3, ASB9P1, LINC00923, MS4A7,
MS4A14, MS4A5, LINC00301, MS4A12, MS4A13, MS4A1, MS4A6A, GLIPR1, KRR1, MIR3162, MS4A6E, NR2F2, MIR1469, AMY2A, MS4A4A, OSBP, PATL1, LOC100507217, CHD2, SPATA8, SMAD4, PPARA, MIRLET7BHG, ARRDC4, HOMER2,
HPSE2, MCTP2, SELENOS, SNRPA1, LOC100507472, RELCH, MITF, MIR4714, LRRK1, OR5AK2, CHSY1, TM2D3, LRRC28, SYNM, TTC23, LYSMD4, DNM1P46, MEF2A, FAM169BP, PGPEP1L, ALDH1A3, OR5AK4P, TARS3, OR4F15, OR4F6,
PCSK6, IGF1R, LINS1, ASB7, OR4F13P, SPATA41, SYT13, ADAMTS17, ADAMTSL3, CERS3, AKAP13, SEC14L1P1, ALKBH3-AS1, ALKBH3, LOC221122, TP53I11, TSPAN18, PRDM11, ALX4, C11orf96, ACCSL, CD82, ACCS, EXT2, OR5J2,
HSD17B12, LOC642423, PLAG1, TMEM247, ATP6V1E2, PIGF, CRIPT, RHOQ, OR2T35, OR5F1, OR7E5P, OR8J3, OR8K5, EEF1DP3, DAZ1, EPAS1, PRKCE, PARGP1, PARG, HTR1F, MIR4278, SRD5A1, TENT4A, LINC01020, ICE1,
LOC401177, LINC01018, UBE2QL1, NSUN2, LINC02145, MED10, BASP1-AS1, CDH18, BASP1, CGGBP1, CFAP90, FASTKD3, IRX2-DT, IRX2, ADAMTS16, MTRR, RETREG1, TAS2R1, IRX1, MARCHF11, ZNF622, SLAIN1, MIR4458, MIR4458HG, LOC729506,
LOC442132, MIR4636, OR4C13, SNORD123, SNHG18, MYO10, RPS4Y2, EDNRB, TTTY10, EIF1AY, IRX4, ADCY2, RBMY2FP, TTTY5, ATPSCKMT, OR4C12, TTTY13, RBMY2EP, MARCHF6, CCT5, DAZ2, ROPN1L, ANKRD33B, LINC01019, LOC441601,
MIR4277, MRPL36, NDUFS6, MIR4637, OTULINL

Low copy number (129):
SNCG, MIR4307, AGAP11, OPN4, MMRN2, PRKD1, METAP1D, GLS, FOXG1, ADIRF, ABCA12, TLK1, DLX1, MIR5586, DCTD, STAT1, HAT1, LINC01551, IFIT3, IFIT1, IFIT1B, IFIT2, SNX14, AFAP1L2, NOVA1,
NID2, UBE2D2, MIR4679-1, MIR4679-2, ANKRD22, LIPN, ACTA2, FAS, STAMBPL1, FAS-AS1, LIPA, CH25H, BTBD9, LIPJ, UGT2A1, UGT2A2, BMPR1A, LDB3, MCEE, LIPM, LIPF, FBXO31, TCERG1L, RNLS, NEBL,
KLLN, PTEN, MINPP1, MIR4678, ATAD1, LIPK, ERBB4, PAPSS2, CYP4F12, CFL1P1, ITPK1, FBXL17, CHST8, KMO, HPF1, CBR4, SH3RF1, ANXA10, DDX60, AADAT, HSP90AA6P, PLCL1, DDX60L, LOC100506122, PUDP,
HMGB2, SCRG1, SAP30, MFAP3L, NEK1, MIR4276, CEP44, CLCN3, FBXO8, ADAM29, HPGD, HAND2-AS1, HAND2, OR51A7, DCLK2, GLRA3, GALNT7, GLB1, ASB5, SPATA4, SPCS3, SPOCK3, LCE1D, GALNTL5, WDR17,
SERPINB11, VEGFC, TAF4, NTM, CFAP97, PALLD, WWC2-AS2, CIBAR1P2, AGA, LOC389247, ING2, ANKRD37, LRP2BP, SLC25A4, CLDN24, CLDN22, WWC2, HSP90AA4P, TRAPPC11, RWDD4, CDKN2AIP, CCDC110, CFAP96, UFSP2, PDLIM3,
SNX25, CASP3, SLED1, LINC01093
